Organism: Homo sapiens
Source: Enrichr library Elsevier Pathway Collection
Set type: genes taking part in a curated pathway
Resource: http://www.transgene.ru/disease-pathways/

Genes (19):
- SMAD4 (SMAD family member 4)
- TEK (TEK receptor tyrosine kinase)
- EMILIN1 (elastin microfibril interfacer 1)
- TGFBR1 (transforming growth factor beta receptor 1)
- MTOR (mechanistic target of rapamycin kinase)
- TGFBR2 (transforming growth factor beta receptor 2)
- SMAD3 (SMAD family member 3)
- LOXL4 (lysyl oxidase like 4)
- FBLN5 (fibulin 5)
- ELN (elastin)
- SMAD2 (SMAD family member 2)
- HIF1A (hypoxia inducible factor 1 subunit alpha)
- THBS1 (thrombospondin 1)
- TGFB1 (transforming growth factor beta 1)
- LOXL2 (lysyl oxidase like 2)
- VEGFA (vascular endothelial growth factor A)
- AKT1 (AKT serine/threonine kinase 1)
- LOXL1 (lysyl oxidase like 1)
- FBN1 (fibrillin 1)

Gene list: FBLN5 Potentiates Migration and Proliferation of Endothelial Cells in Cancer
